Organism: Homo sapiens
Source: Probes & Drugs

Targets (12):
- CYP3A4 (cytochrome P450 family 3 subfamily A member 4): biochemical pActivity 4.6
- CYP2C19 (cytochrome P450 family 2 subfamily C member 19): biochemical pActivity 5.0
- MEN1 (menin 1): biochemical pActivity 4.7
- CASP1 (caspase 1): biochemical pActivity 4.6
- KMT2A (lysine methyltransferase 2A): biochemical pActivity 4.7
- EDNRA (endothelin receptor type A): biochemical pActivity 6.36; cellular pActivity 7.03
- CASP7 (caspase 7): biochemical pActivity 4.65
- EDNRB (endothelin receptor type B): antagonist; biochemical pActivity 7.2; cellular pActivity 8.89
- CYP1A2 (cytochrome P450 family 1 subfamily A member 2): biochemical pActivity 4.4
- MAPT (microtubule associated protein tau): biochemical pActivity 4.55
- LEF: biochemical pActivity 4.9
- HSD17B10 (hydroxysteroid 17-beta dehydrogenase 10): biochemical pActivity 4.4

Compound: IRL 2500
